Rel (Rel proto-oncogene, NFKB subunit)
Mus musculus, TransmiR v3, ChIP-seq

Level 1: binding at a predicted promoter (20):
- mmu-mir-6236
- mmu-mir-7651
- mmu-mir-9b-2
- mmu-mir-6927
- mmu-mir-7087
- mmu-mir-3097
- mmu-mir-6928
- mmu-mir-6963
- mmu-mir-6987
- mmu-mir-6896
- mmu-mir-7653
- mmu-mir-7059
- mmu-mir-1927
- mmu-mir-155
- mmu-mir-3473g
- mmu-mir-6974
- mmu-mir-5106
- mmu-mir-101c
- mmu-mir-7012
- mmu-mir-7659

Level 2: binding at a promoter supported by high-throughput data (3):
mmu-mir-5107 mmu-mir-1964 mmu-mir-146a
